WAY-626534
Homo sapiens, Probes & Drugs

Targets (9):
- ALDH1A1 (aldehyde dehydrogenase 1 family member A1): biochemical pActivity 4.55
- AMPC: biochemical pActivity 5.65
- FTL (ferritin light chain): biochemical pActivity 4.3
- HTT (huntingtin): biochemical pActivity 4.45
- L3MBTL1 (L3MBTL histone methyl-lysine binding protein 1): biochemical pActivity 4.6
- MAPT (microtubule associated protein tau): biochemical pActivity 4.55
- POLB (DNA polymerase beta): biochemical pActivity 4.9
- PPP1CA (protein phosphatase 1 catalytic subunit alpha): biochemical pActivity 5.22
- RORC (RAR related orphan receptor C): biochemical pActivity 4.85
